Organism: Macaca mulatta
Source: Gene Ontology annotations
Aspect: biological process
Evidence codes: IBA biological aspect of ancestor; IEA electronic annotation

Genes annotated directly (2):
- DPYS (dihydropyrimidinase): involved in, IEA
- DPYD (dihydropyrimidine dehydrogenase): involved in, IBA; IEA

GO term: uracil catabolic process
The chemical reactions and pathways resulting in the breakdown of uracil, 2,4-dioxopyrimidine, one of the pyrimidine bases occurring in RNA, but not in DNA.
Identifier: GO:0006212
Synonyms: uracil breakdown; uracil catabolism; uracil degradation
Parent terms: is a pyrimidine nucleobase catabolic process; is a uracil metabolic process
